Compound: OXYTETRACYCLINE HYDROCHLORIDE
Species: Homo sapiens
Database: DGIdb

Targets (9):
- ALDH1A1 (aldehyde dehydrogenase 1 family member A1): DTC
- ESR1 (estrogen receptor 1): DTC
- GLS (glutaminase): DTC
- HPGD (15-hydroxyprostaglandin dehydrogenase): DTC
- HSD17B10 (hydroxysteroid 17-beta dehydrogenase 10): DTC
- MRPL36 (mitochondrial ribosomal protein L36): inhibitor; ChEMBL
- POLK (DNA polymerase kappa): DTC
- RPSA (ribosomal protein SA): inhibitor; ChEMBL
- VDR (vitamin D receptor): DTC
